Organism: Bos taurus
Source: Gene Ontology annotations
Aspect: biological process
Evidence codes: IEA electronic annotation; ISS sequence or structural similarity

Genes annotated directly (1):
- ROMO1: involved in, ISS; IEA

Genes annotated directly: involved in, IEA (10):
- PARK7 (Parkinsonism associated deglycase)
- NFE2L2 (NFE2 like bZIP transcription factor 2)
- THBS1 (thrombospondin 1)
- ZC3H12A (zinc finger CCCH-type containing 12A)
- GADD45A (growth arrest and DNA damage inducible alpha)
- RIPK3 (receptor interacting serine/threonine kinase 3)
- PDGFRB (platelet derived growth factor receptor beta)
- GRB2 (growth factor receptor bound protein 2)
- CDKN1A (cyclin dependent kinase inhibitor 1A)
- PID1 (phosphotyrosine interaction domain containing 1)

Further genes annotated to more specific terms (12):
- ADGRB1 (adhesion G protein-coupled receptor B1)
- CLEC7A (C-type lectin domain containing 7A)
- CYBA (cytochrome b-245 alpha chain)
- DUOXA1 (dual oxidase maturation factor 1)
- F2RL1 (F2R like trypsin receptor 1)
- ITGAM (integrin subunit alpha M)
- PRKCD (protein kinase C delta)
- SNCA (synuclein alpha)
- SYK (spleen associated tyrosine kinase)
- TGFB1 (transforming growth factor beta 1)
- TLR6 (toll like receptor 6)
- VIM (vimentin)

GO term: positive regulation of reactive oxygen species metabolic process
Any process that activates or increases the frequency, rate or extent of reactive oxygen species metabolic process.
Identifier: GO:2000379
Synonyms: positive regulation of reactive oxygen species metabolism; positive regulation of ROS metabolic process
Parent terms: is a positive regulation of metabolic process; is a regulation of reactive oxygen species metabolic process
Regulates: positively regulates reactive oxygen species metabolic process
Child terms with annotated genes: positive regulation of superoxide anion generation (7); positive regulation of hydrogen peroxide catabolic process (1); positive regulation of reactive oxygen species biosynthetic process (4)
